Set: Malignant mesothelioma
Species: Homo sapiens
Database: Enrichr library Rare Diseases GeneRIF Gene Lists
Set type: genes associated with a disease
Resource: https://www.ncbi.nlm.nih.gov/gene/about-generif

Genes (126):
PTEN, ANXA4, CDKN2A, CALB2, EFEMP1, ANGPT1, ALDH1A3, MSLN, MUC1, AQP1, MET, CASP3, MIR34B, PRDX3, SOD2, WT1, FGFR1, PLAUR, FOXM1, EZH2, CA9, NDC80, MIR21, CDKN1A, CLDN4,
SDC1, GSTM3, ARHGDIA, ERCC1, POSTN, VIM, SLC2A1, CYP1A1, HGF, FOSL1, GSTA2, AKT1, KRAS, NF2, GLI1, EPHB4, CCND1, XRCC1, GSTM1, CUL4A, COBLL1, CD9, TNFSF10, MAPK1, FOXO1,
IGF2BP3, BAP1, HMGB1, NKX2-1, IRS1, IL10, MIR1-1, MGMT, PARP1, ASS1, MIR34A, YAP1, MMP14, EGFR, SPP1, NAT2, MTHFR, CXCR3, MIR126, MUC4, EPHX1, BIRC5, MIR34C, PIM1, ESR2,
TNFRSF10B, PDPN, MCL1, CTNNB1, SP1, PTGS2, SRC, CREB1, ITLN1, TGFB1, JUP, GSTA4, HIF1A, TYMS, CD274, MTOR, CD24, NFE2L2, DPP4, MKI67, VEGFA, IGFBP3, FHIT, MDM2, ZEB1,
RRM1, KDR, SDK1, AXL, STAT3, MAPK3, TP53, MUC16, LATS2, HAVCR1, MMP9, RASSF1, KRT5, MIR31, GSTT1, KDM6B, SFRP4, IL6, TNFRSF10A, CD44, PDGFRB, GSTP1, PDCD1, XIAP, TM4SF1,
MAPK7
